Gene list: Human rhinovirus A24 2A
Species: Homo sapiens
Database: Enrichr library Virus-Host PPI P-HIPSTer 2020
Set type: human proteins that interact, or are predicted to interact, with a virus or viral protein
Resource: http://phipster.org/

Genes (12):
- YWHAE (tyrosine 3-monooxygenase/tryptophan 5-monooxygenase activation protein epsilon)
- YWHAZ (tyrosine 3-monooxygenase/tryptophan 5-monooxygenase activation protein zeta)
- YWHAG (tyrosine 3-monooxygenase/tryptophan 5-monooxygenase activation protein gamma)
- ARHGEF4 (Rho guanine nucleotide exchange factor 4)
- SRC (SRC proto-oncogene, non-receptor tyrosine kinase)
- GRB2 (growth factor receptor bound protein 2)
- YWHAB (tyrosine 3-monooxygenase/tryptophan 5-monooxygenase activation protein beta)
- YWHAH (tyrosine 3-monooxygenase/tryptophan 5-monooxygenase activation protein eta)
- SFN (stratifin)
- STAT3 (signal transducer and activator of transcription 3)
- YWHAQ (tyrosine 3-monooxygenase/tryptophan 5-monooxygenase activation protein theta)
- STAT1 (signal transducer and activator of transcription 1)
